Organism: Homo sapiens
Source: ChEA3 tissue library, cervix
Content: genes co-expressed with the factor in samples of this tissue

Co-expressed genes (299):
ESR2, SYCP1, DCHS2, RGSL1, B3GALT2, RP11-456J20.1, ITPRID1, RP11-114M5.1, HSP90AB4P, SLC5A4, NPAP1, OR2B2, STXBP5L, OMD, ATP8A2P2, ACSM2A, ZNF75BP, PPIAP23, KCNK12, CPLX2, ZNF75D, CTD-2036J7.1, GUSBP3, ST13P11, KYNU,
ZNF442, RP11-1264N5.1, TRGV5, RPL3P5, PDZD9, FAM204BP, APELA, RGS22, UBA52P8, CFL1P1, GTF3AP2, RP11-85L21.5, ALDH7A1P1, YES1P1, HTR3E, RP11-218F4.2, CLPS, RPL23AP86, RPL31P7, AC090286.2, LRRC37A14P, ANKRD36C, GOLGA8S, ST13P19, RPS18P1,
AC015688.3, TAS2R13, RGPD4, RP1-106C24.1, RP11-8P13.1, AC073464.11, TRIM60, ULK4, CTD-2347I17.1, AP001258.5, NDUFA9P1, CR1L, RP11-699A7.1, AC002486.2, TXNP7, CCL3L1, OR6K4P, PPP1R12BP1, TRAV12-3, RP11-262M14.2, AK4P6, HSPE1P18, RP11-546B8.5, RP11-124L9.2, RP11-883G10.1,
CYCSP20, SERPINI2, RP11-560I19.2, TTN, RP11-319C21.1, CYP19A1, RP4-799P18.5, LRTM2, RPL3P11, RBBP4P1, CD72, RPSAP1, SDHCP4, WHAMMP2, ESYT3, DDI1, RNASE3, HSPD1P2, RP11-759L5.2, SMAD2, XRRA1, RPSAP51, MORC4, COL7A1, RP11-555K12.1,
EEF1A1P4, AC097523.1, TFAP2B, HNRNPA1P21, SHC4, TWF1P1, RPL36AP45, RP11-767L7.1, RP11-221H10.2, SPATA9, ZNF471, RPL12P8, RP11-124L9.1, POTEC, CLDN18, SUCLA2P2, SMG1P1, GOLGA8N, RP11-367G18.2, RP3-406C18.1, HNRNPA3P10, RP11-848G14.5, IKBKB, NEB, KLKB1,
NPHP3, ONECUT3, SNX18P10, OR7A19P, MTHFD1P1, KCNV2, SCN4B, B4GALNT2, CXCR3, LRRN3, ANKRD36, ARID1B, AC073091.2, RP11-173G21.1, KIAA0825, PACRG, RP11-420K10.1, HESX1, KCNRG, L3MBTL1, DDX18P5, TEX9, RABGAP1L, RP11-98J23.1, INTU,
ORC4, HSD17B2, ZG16, SMG1, MAK, MARK2P8, OR51B6, MACROD2, BLK, CAPS2, AC000362.1, OPHN1, AP004289.1, AIMP1P1, SERPINE3, INSYN2A, RP11-624J6.2, OR4G1P, RP11-30B1.1, HELLS, ERICH6B, C11orf65, KRT20, TACR1, FGF13,
GVQW1, YAF2, MCPH1, TAS2R18P, NOPCHAP1, WI2-88277B6.1, RSAD2, RP11-453N18.1, MYCT1, LDHAL6CP, ZNF780A, TMEM236, MAPK6P3, RP1-217P22.2, FTO, DDHD1, BLOC1S6, FLRT1, HSPE1P7, RWDD4P1, OR51I2, RP1-154J13.3, OGN, FRK, RPL23AP74,
OXNAD1, OR6L2P, RP11-667F9.1, CTBP2P2, GPR22, XAF1, RIMKLB, RP11-820K3.4, NANOGP4, OMG, RPAP2, OR51Q1, ETV7, RP11-974F13.5, ZNF81, UNC80, CLMN, RP11-1023L17.1, RPL23AP58, CYB5R4, AC012066.1, TXNP3, RP11-368M16.3, TMEM45A, CTD-2522E6.4,
PTMAP8, RP11-677N16.1, DEFB1, ADAM32, CNTLN, LRP2BP, EFHC1, RLIMP1, LINC02210, RP11-1074O12.1, DOCK5, DUXAP9, SREK1, BMS1P1, HSPBAP1, EDRF1, CYB5R5, RP4-682C21.2, TAS2R30, GNRH1, TMEM161B, GAPDHP39, ZNF280D, ZNF841, POLQ,
AC006042.8, RPS12P18, POU5F2, CMKLR1, RPL30P12, SNX18P25, RP11-335E8.1, B3GAT1, AP000347.2, KRT12, AC069063.2, SHPRH, MIPOL1, PLEKHA1, CEP295NL, CCL8, GADL1, MEGF11, SMG1P7, GUSBP4, RP11-470B22.1, CEP43, GOLGA8J, CLASP2, FAR2P3,
CEP192, RP11-775J23.2, CCDC144A, LDLRAD1, NYAP2, RNF11P2, NT5C3AP1, RPL23AP59, AC092881.1, C12orf76, RP3-453I5.2, AVL9, RPL5P17, TIGD1, DGCR8, SPATA6L, OR51J1, RP11-91P24.1, DZIP1L, CTD-2311M21.2, PRELID1P3, SELE, AC005042.2, RPL21P42

Transcription factor: PROX2 (prospero homeobox 2)
